erythropoietin-mediated signaling pathway (GO:0038162)
Homo sapiens, miEAA, GO Annotations indirect mature

microRNAs (26):
hsa-miR-125b-5p, hsa-miR-1262, hsa-miR-137-3p, hsa-miR-146b-5p, hsa-miR-181c-5p, hsa-miR-186-5p, hsa-miR-193b-3p, hsa-miR-199b-5p, hsa-miR-19a-3p, hsa-miR-20a-5p, hsa-miR-218-5p, hsa-miR-221-3p, hsa-miR-222-3p, hsa-miR-335-5p, hsa-miR-34a-5p, hsa-miR-4305, hsa-miR-4490, hsa-miR-4504, hsa-miR-4524b-3p, hsa-miR-4701-3p, hsa-miR-4774-5p, hsa-miR-517-5p, hsa-miR-549a-3p, hsa-miR-5684, hsa-miR-6736-5p,
hsa-miR-8063
